calcium ion transport
Danio rerio, Gene Ontology annotations

The directed movement of calcium (Ca) ions into, out of or within a cell, or between cells, by means of some agent such as a transporter or pore.

Identifier: GO:0006816
Synonyms: calcium transport
Parent terms: is a metal ion transport
Child terms with annotated genes: store-operated calcium entry (3); sarcoplasmic reticulum calcium ion transport (3); calcium ion import (8); calcium ion transmembrane transport (122); calcium ion import into cytosol (5)
Aspect: biological process
Evidence codes: IBA biological aspect of ancestor; IDA direct assay; IEA electronic annotation; ISS sequence or structural similarity

Genes annotated directly (2):
- p2rx4a (purinergic receptor P2X, ligand-gated ion channel, 4a): acts upstream of or within, IDA PMID:25597706
- letm1 (leucine zipper and EF-hand containing transmembrane protein 1): involved in, ISS

Genes annotated directly: involved in, IEA (31):
ryr2a atp2a2a cacng4b atp2a3 ryr1b slc8a2b slc8a3 itpr1b slc8a2a cacng7b cacng8a atp2a2b cacng4a trpv6 itpr2 itpr3 cacng7a si:dkey-28b4.8 ryr1a atp2c1 ryr2b itpr1a cacng2b cacng5a cacng3b
cacng5b atp2b1a atp2a1l cacng1b cacng8b ryr3

Genes annotated directly: involved in, IBA (19):
- chrna10a (cholinergic receptor, nicotinic, alpha 10a)
- chrna9a (cholinergic receptor, nicotinic, alpha 9a)
- chrna8 (cholinergic receptor, nicotinic, alpha 8)
- chrna2b (cholinergic receptor nicotinic alpha 2b subunit)
- chrna11 (cholinergic receptor, nicotinic, alpha 11)
- chrng (cholinergic receptor, nicotinic, gamma)
- pkd1a (polycystic kidney disease 1a)
- cacnb3b (calcium voltage-gated channel auxiliary subunit beta 3b)
- chrna9b
- chrna4a
- chrna10b
- chrnb2 (cholinergic receptor, nicotinic, beta 2)
- chrnb5a (cholinergic receptor, nicotinic, beta 5a)
- chrne (cholinergic receptor, nicotinic, epsilon)
- chrna1 (cholinergic receptor nicotinic alpha 1 subunit)
- cacnb3a (calcium voltage-gated channel auxiliary subunit beta 3a)
- chrnb4 (cholinergic receptor nicotinic beta 4 subunit)
- trpm1a (transient receptor potential cation channel, subfamily M, member 1a)
- pkd1b (polycystic kidney disease 1b)

Further genes annotated to more specific terms (92):
atp2b1b, atp2b2, atp2b3a, atp2b3b, bcl2l16, cachd1, cacna1aa, cacna1ab, cacna1ba, cacna1bb, cacna1c, cacna1da, cacna1db, cacna1ea, cacna1eb, cacna1fa, cacna1fb, cacna1g, cacna1ha, cacna1hb, cacna1ia, cacna1ib, cacna1sa, cacna2d2b, cacna2d3a,
cacnb1, cacnb2a, cacnb2b, cacng6b, cax2, faim2b, grin1a, grin1b, grinab, htr2aa, htr2cl2, mcu, mcur1, micu1, micu2, micu3a, micu3b, mlnl, orai1b, orai2, p2rx3b, p2rx5, pkd1l3, pkd2, pkd2l1,
plcb3, plcb4a, plce1, plch2b, plcl1, plcl2, ryk, si:ch211-266g18.10, si:ch211-284o19.8, slc24a1, slc24a2a, slc24a2b, slc24a3, slc24a4a, slc24a4b, smdt1a, smdt1b, stim1a, tmbim1a, tmbim4, tmbim6, tmc1, tmc2a, tmc2b, tmco1,
tmem38a, tmem65, trpc2a, trpc3, trpc4a, trpc4b, trpc5a, trpc5b, trpc6a, trpc6b, trpc7a, trpc7b, trpm2, trpm5, trpv4, wnt5b, zgc:110410
